Relations of Homo sapiens SLCO5A1 in curated interaction databases, through Pathway Commons

SLCO5A1 interacts with HNRNPK (IntAct/BioGRID) [PMID 30021884]; TRIM25 (BioGRID) [PMID 29117863].